positive regulation of release of sequestered calcium ion into cytosol
Homo sapiens, Gene Ontology annotations

Any process that activates or increases the frequency, rate or extent of the release into the cytosolic compartment of calcium ions sequestered in the endoplasmic reticulum or mitochondria.

Identifier: GO:0051281
Synonyms: positive regulation of cytosolic release of sequestered calcium ion (Ca2+); positive regulation of cytosolic release of stored calcium ion (Ca2+); positive regulation of release of stored calcium ion (Ca2+) into cytosol; up regulation of release of sequestered calcium ion into cytosol; up-regulation of release of sequestered calcium ion into cytosol; upregulation of release of sequestered calcium ion into cytosol
Parent terms: is a regulation of release of sequestered calcium ion into cytosol; is a positive regulation of calcium ion transmembrane transport
Regulates: positively regulates release of sequestered calcium ion into cytosol
Aspect: biological process
Evidence codes: IBA biological aspect of ancestor; IDA direct assay; IEA electronic annotation; IGI genetic interaction; IMP mutant phenotype; ISS sequence or structural similarity; TAS traceable author statement

Genes annotated directly (30):
- AKAP6 (A-kinase anchoring protein 6): involved in, ISS
- APLNR (apelin receptor): involved in, IMP PMID:25639753
- BDKRB1 (bradykinin receptor B1): involved in, IEA
- CAPN3 (calpain 3): involved in, ISS; IEA
- CASQ1 (calsequestrin 1): involved in, IMP PMID:28895244
- CD19 (CD19 molecule): involved in, IDA PMID:16672701; IMP PMID:9382888
- CEMIP (cell migration inducing hyaluronidase 1): involved in, IDA PMID:23990668
- CX3CL1 (C-X3-C motif chemokine ligand 1): involved in, IGI with UniProtKB:P35411 (occurs in astrocyte; occurs in microglial cell) PMID:10415068; IGI with UniProtKB:P35411 PMID:10869418
- CXCL10 (C-X-C motif chemokine ligand 10): involved in, IDA PMID:12782716
- CXCL11 (C-X-C motif chemokine ligand 11): involved in, IDA PMID:12782716
- CXCL9 (C-X-C motif chemokine ligand 9): involved in, IDA PMID:12782716
- CXCR3 (C-X-C motif chemokine receptor 3): involved in, IMP PMID:12782716
- DRD1 (dopamine receptor D1): involved in, IDA PMID:1282671; IDA PMID:7838121
- F2 (coagulation factor II, thrombin): involved in, IDA PMID:1672265; IDA PMID:19052258
- F2R (coagulation factor II thrombin receptor): involved in, IDA PMID:1672265
- F2RL3 (F2R like thrombin or trypsin receptor 3): involved in, IDA PMID:18480058
- GPER1 (G protein-coupled estrogen receptor 1): involved in, IDA PMID:15705806
- GSTO1 (glutathione S-transferase omega 1): involved in, IDA PMID:11035031
- IL13 (interleukin 13): involved in, IEA
- LACRT (lacritin): involved in, IDA PMID:16923831
- NPSR1 (neuropeptide S receptor 1): involved in, IDA PMID:16790440; IBA
- NTSR1 (neurotensin receptor 1): involved in, IEA
- P2RY6 (pyrimidinergic receptor P2Y6): involved in, TAS PMID:17410128; ISS (part of cellular response to pyrimidine ribonucleotide; occurs in microglial cell)
- PDPK1 (3-phosphoinositide dependent protein kinase 1): involved in, IDA (occurs in stem cell) PMID:22454520
- PLCG1 (phospholipase C gamma 1): involved in, IMP PMID:22454520
- SNCA (synuclein alpha): involved in, IDA PMID:15641770
- SRI (sorcin): involved in, ISS; IEA
- THY1 (Thy-1 cell surface antigen): involved in, ISS
- TRPC1 (transient receptor potential cation channel subfamily C member 1): involved in, IDA PMID:19052258
- XCL1 (X-C motif chemokine ligand 1): involved in, IDA PMID:7602097
